Organism: Homo sapiens
Source: Probes & Drugs

Targets (8):
- MAPT (microtubule associated protein tau): biochemical pActivity 4.7
- NPSR1 (neuropeptide S receptor 1): biochemical pActivity 4.6
- TSHR (thyroid stimulating hormone receptor): biochemical pActivity 4.5
- NOD2 (nucleotide binding oligomerization domain containing 2): biochemical pActivity 4.97
- LMNA (lamin A/C): biochemical pActivity 6.72
- LEF: biochemical pActivity 5.0
- HTT (huntingtin): biochemical pActivity 4.9
- TP53 (tumor protein p53): biochemical pActivity 4.85

Compound: PD233031
